Organism: Homo sapiens
Source: GenCC gene-disease validity submissions

Genes (1):
- MTHFD1 (methylenetetrahydrofolate dehydrogenase, cyclohydrolase and formyltetrahydrofolate synthetase 1): strong (autosomal recessive, Labcorp Genetics (formerly Invitae)) PMID:19033438 PMID:21813566; strong (autosomal recessive, PanelApp Australia) PMID:19033438 PMID:32414565; definitive (autosomal recessive, ClinGen) PMID:19033438 PMID:21813566; supportive (autosomal recessive, Orphanet) PMID:21813566

Disease: combined immunodeficiency and megaloblastic anemia with or without hyperhomocysteinemia
Identifier: MONDO:0060611
